regulation of Notch signaling pathway (GO:0008593)
Danio rerio, FishEnrichr library GO Biological Process GeneRIF Predicted zscore

Set type: genes predicted for the term from their co-expression with genes already linked to it

Genes (46):
- ebf2 (EBF transcription factor 2)
- macf1a (microtubule actin crosslinking factor 1a)
- kank3 (KN motif and ankyrin repeat domains 3)
- tie1 (tyrosine kinase with immunoglobulin-like and EGF-like domains 1)
- fosl2 (FOS like 2, AP-1 transcription factor subunit)
- ccdc80 (coiled-coil domain containing 80)
- notch1b (notch receptor 1b)
- ltbp3 (latent transforming growth factor beta binding protein 3)
- tgfb3 (transforming growth factor, beta 3)
- abrab (actin binding Rho activating protein b)
- heg1 (heart development protein with EGF like domains 1)
- crispld2 (cysteine rich secretory protein LCCL domain containing 2)
- scube1 (signal peptide, CUB domain, EGF-like 1)
- tnfrsf1a (tumor necrosis factor receptor superfamily, member 1a)
- quob (quattro b)
- adgra2 (adhesion G protein-coupled receptor A2)
- mmp14a (matrix metallopeptidase 14a (membrane-inserted))
- il6st (interleukin 6 cytokine family signal transduce)
- mul2 (mitochondrial E3 ubiquitin protein ligase 2)
- lrp5 (low density lipoprotein receptor-related protein 5)
- kdrl (kinase insert domain receptor like)
- draxina (dorsal inhibitory axon guidance protein a)
- smad3a (SMAD family member 3a)
- tgfb1a (transforming growth factor, beta 1a)
- eng (endoglin)
- robo4 (roundabout, axon guidance receptor, homolog 4 (Drosophila))
- kdr (kinase insert domain receptor (a type III receptor tyrosine kinase))
- il4r.1 (interleukin 4 receptor, tandem duplicate 1)
- hspg2 (heparan sulfate proteoglycan 2)
- rhoua (ras homolog family member Ua)
- igf2b (insulin like growth factor 2b)
- fosab (Fos proto-oncogene, AP-1 transcription factor subunit b)
- pdgfrb (platelet-derived growth factor receptor, beta polypeptide)
- cdh5 (cadherin 5)
- spry4 (sprouty homolog 4 (Drosophila))
- kdm6ba (lysine demethylase 6Ba)
- flt1 (fms related receptor tyrosine kinase 1)
- jdp2b (Jun dimerization protein 2b)
- foxc1b (forkhead box C1b)
- klf4 (KLF transcription factor 4)
- egfra (epidermal growth factor receptor a (erythroblastic leukemia viral (v-erb-b) oncogene homolog, avian))
- ldb2a (LIM domain binding 2a)
- dlx4b (distal-less homeobox 4b)
- hapln1a (hyaluronan and proteoglycan link protein 1a)
- cav1 (caveolin 1)
- gna12a (G protein subunit alpha 12a)
